Set: CORL95
Species: Homo sapiens
Database: Harmonizome dataset CCLE Cell Line Gene Mutation Profiles
Description: disease: carcinoma, small cell (Cell Line Ontology, CLO_0002595)
Set type: cell line
Association: gene-cell line associations by mutation of gene in cell line
Measurement: gene mutation by hybrid capture sequencing

Genes (95):
NCAM1, NEK1, MAP3K4, PGR, BRDT, CEP43, NR1H2, ACVR1B, PMS1, STAT5B, DST, DAPK1, TENM1, ATP11A, DACH1, INSR, CNTN1, FLI1, MECOM, CHD5, MGA, GUCY2C, CTNNA2, NFATC1, ROS1,
GPC3, MSH3, DAXX, AKAP12, MARK1, SORL1, RPS6KL1, KAT6B, P2RX7, CDK11B, ELK1, TMEM123, VEGFC, FCRL4, MAP3K6, EDN1, ACACA, NOS2, CHD1, HGF, TEC, LMNA, CSMD3, GRIA3, NOVA1,
PTPRD, PDE4DIP, CACNB2, RB1, CDC42BPB, TLK1, RECQL4, PCSK7, KDM6A, MAP3K1, HIF1A, TTN, ETV1, MAML3, TNRC6B, CTBP2, PAX3, TP63, MAP3K14, CARD10, NPR1, RUNX1T1, EHBP1, NCOA3, EPHA8,
CXCL12, TP53, PDGFRA, STK31, ADAM17, GLYAT, LCK, ROCK1, ADAM28, MAST1, STAT1, FANCI, ATM, FN1, RPS6KA5, TRIO, PRKDC, IGF1R, RAPGEF2, AFF1
